Gene set: Cysteine-rich flanking region, C-terminal
Species: Homo sapiens
Database: Harmonizome dataset InterPro Predicted Protein Domain Annotations
Link: https://www.ebi.ac.uk/interpro/entry/IPR000483
Set type: protein domain
Association: protein-protein domain associations by sequence similarity to domain signatures
Measurement: association by computational motif search

Genes (90):
- ADGRA2 (adhesion G protein-coupled receptor A2)
- ADGRA3 (adhesion G protein-coupled receptor A3)
- AMIGO1 (adhesion molecule with Ig like domain 1)
- AMIGO2 (adhesion molecule with Ig like domain 2)
- CD180 (CD180 molecule)
- CHAD (chondroadherin)
- CHADL (chondroadherin like)
- CPN2 (carboxypeptidase N subunit 2)
- ELFN1 (extracellular leucine rich repeat and fibronectin type III domain containing 1)
- ELFN2 (extracellular leucine rich repeat and fibronectin type III domain containing 2)
- FLRT1 (fibronectin leucine rich transmembrane protein 1)
- FLRT2 (fibronectin leucine rich transmembrane protein 2)
- FLRT3 (fibronectin leucine rich transmembrane protein 3)
- GP1BA (glycoprotein Ib platelet subunit alpha)
- GP1BB (glycoprotein Ib platelet subunit beta)
- GP5 (glycoprotein V platelet)
- GP9 (glycoprotein IX platelet)
- IGFALS (insulin like growth factor binding protein acid labile subunit)
- IGSF10 (immunoglobulin superfamily member 10)
- ISLR (immunoglobulin superfamily containing leucine rich repeat)
- ISLR2 (immunoglobulin superfamily containing leucine rich repeat 2)
- LGI1 (leucine rich glioma inactivated 1)
- LGI2 (leucine rich repeat LGI family member 2)
- LGI3 (leucine rich repeat LGI family member 3)
- LGI4 (leucine rich repeat LGI family member 4)
- LINGO1 (leucine rich repeat and Ig domain containing 1)
- LINGO2 (leucine rich repeat and Ig domain containing 2)
- LINGO3 (leucine rich repeat and Ig domain containing 3)
- LINGO4 (leucine rich repeat and Ig domain containing 4)
- LRFN1 (leucine rich repeat and fibronectin type III domain containing 1)
- LRFN2 (leucine rich repeat and fibronectin type III domain containing 2)
- LRFN3 (leucine rich repeat and fibronectin type III domain containing 3)
- LRFN4 (leucine rich repeat and fibronectin type III domain containing 4)
- LRFN5 (leucine rich repeat and fibronectin type III domain containing 5)
- LRG1 (leucine rich alpha-2-glycoprotein 1)
- LRIG1 (leucine rich repeats and immunoglobulin like domains 1)
- LRIG2 (leucine rich repeats and immunoglobulin like domains 2)
- LRIG3 (leucine rich repeats and immunoglobulin like domains 3)
- LRIT1 (leucine rich repeat, Ig-like and transmembrane domains 1)
- LRIT2 (leucine rich repeat, Ig-like and transmembrane domains 2)
- LRRC15 (leucine rich repeat containing 15)
- LRRC17 (leucine rich repeat containing 17)
- LRRC19 (leucine rich repeat containing 19)
- LRRC24 (leucine rich repeat containing 24)
- LRRC26 (leucine rich repeat containing 26)
- LRRC38 (leucine rich repeat containing 38)
- LRRC4 (leucine rich repeat containing 4)
- LRRC4B (leucine rich repeat containing 4B)
- LRRC4C (leucine rich repeat containing 4C)
- LRRC55 (leucine rich repeat containing 55)
- LRRC70 (leucine rich repeat containing 70)
- LRRN1 (leucine rich repeat neuronal 1)
- LRRN2 (leucine rich repeat neuronal 2)
- LRRN3 (leucine rich repeat neuronal 3)
- LRRN4 (leucine rich repeat neuronal 4)
- LRTM1 (leucine rich repeat transmembrane protein 1)
- LRTM2 (leucine rich repeat transmembrane protein 2)
- MXRA5 (matrix remodeling associated 5)
- NTRK1 (neurotrophic receptor tyrosine kinase 1)
- NTRK2 (neurotrophic receptor tyrosine kinase 2)
- NTRK3 (neurotrophic receptor tyrosine kinase 3)
- NYX (nyctalopin)
- PKD1 (polycystin 1, transient receptor potential channel interacting)
- PXDN (peroxidasin)
- PXDNL (peroxidasin like)
- RTN4R (reticulon 4 receptor)
- RTN4RL1 (reticulon 4 receptor like 1)
- RTN4RL2 (reticulon 4 receptor like 2)
- SLIT1 (slit guidance ligand 1)
- SLIT2 (slit guidance ligand 2)
- SLIT3 (slit guidance ligand 3)
- SLITRK1 (SLIT and NTRK like family member 1)
- SLITRK2 (SLIT and NTRK like family member 2)
- SLITRK3 (SLIT and NTRK like family member 3)
- SLITRK4 (SLIT and NTRK like family member 4)
- SLITRK5 (SLIT and NTRK like family member 5)
- SLITRK6 (SLIT and NTRK like family member 6)
- TLR1 (toll like receptor 1)
- TLR10 (toll like receptor 10)
- TLR2 (toll like receptor 2)
- TLR3 (toll like receptor 3)
- TLR4 (toll like receptor 4)
- TLR5 (toll like receptor 5)
- TLR6 (toll like receptor 6)
- TLR7 (toll like receptor 7)
- TLR8 (toll like receptor 8)
- TPBG (trophoblast glycoprotein)
- TPBGL (trophoblast glycoprotein like)
- TRIL (TLR4 interactor with leucine rich repeats)
- VASN (vasorin)
